Organism: Homo sapiens
Source: Enrichr library DisGeNET
Set type: genes associated with a disease
Resource: https://www.disgenet.org

Genes (16):
EYA2 PLA2G2A CCL5 IDH1 FLII ATRX SGCG MAP2K1 BRAF FLI1 PLA2G10 MAP2K7 SIRPA MYCN IFI35 MIR106A

Set: Childhood Astrocytoma
